Organism: Sus scrofa
Source: TISSUES (Jensen lab), experiments channel; confidence from 1 to 5 (part 2 of 2)
Aspect: BrendaTissueOBO

Genes annotated directly: confidence 1, Cardiac proteome, continued:
STRADB BTD BSDC1 TMEM120A TIMM22 QRICH2 CACNB2 RPL19 VAPA ALDH1A3 CDS2 HYCC1 MTMR1 TECR HACL1 RGS7 INSR ABCC1 PPM1F IDS NAA35 GET3 CEP41 CAPN7 TTC21A
CLP1 ANO10 B3GAT3 CDC42EP1 HNRNPAB RXYLT1 SMNDC1 RPL12 C4BPA TBL2 IPO8 RDX TRMT112 HSPB3 C19orf12 MTFP1 SNAP25 SACM1L ND2 ARHGAP18 RDH11 BCL2L15 PHKA2 SH3BP1 EIF3G
FASTKD1 PHOSPHO1 STK4 AGO1 TRRAP LARS2 LIF EPHX1 INA CRLF3 VARS2 CARS1 GLA RIC8A CDC5L ARHGAP31 GFAP GSDME PDE3B WIZ KIFAP3 TBC1D8 MAN2C1 I3LM43_PIG A0A5G2QCF0_PIG
PWWP3A SMAD1 BOLA3 NEDD8 BANP MLST8 CASTOR2 COPS4 RFX1 PSMC5 TRIM25 LMNB2 PDS5B PEA15 THY1 CDR2L MOSPD1 LOC100516957 PPTC7 MTDH CES3 TMOD3 CYB5A IFT43 GPSM3
AKAP5 BIN2 TSC1 HELZ ANKRD1 MYH7B FBXO42 PPIL4 VPS26C PLD3 MME GCLC ANG METAP2 ZFP62 BLTP1 UBXN7 PCID2 EIF4G2 CLPX MYH3 PAK1 HTD2 PARP4 PKN1
IFI44L PGGHG TXNL4A COX11 PODN SPP2 CRABP1 PDRG1 SELENOS MRPS28 A0A5G2QG23_PIG PPP3CB FILIP1 CAND2 TRMT2A RAB24 EBAG9 AP3M1 NOPCHAP1 CD151 NFYB NAGLU AUH CLINT1 MRPL19
UBE2V2 WDFY4 PPP6R3 TPK1 TRAK1 CRIP3 DDX6 CCNT2 CASK RPS5 SLA2 TPR ATAT1 MEST KIDINS220 CHGB ANTXR1 PLIN3 UBL5 UBE2J1 PXDC1 TIMM8A CHMP4A AGPAT1 TNPO3
A0A287BMT3_PIG NBN BAG4 TP53RK FAM219B TLR3 STX11 MZT1 NSD3 MAN2A1 PTPN14 C8A C5AR1 CAND1 DNAJC8 GGA1 TFEB NEB ZNF207 LSMEM2 KARS1 PHKA1 MCM3AP OSTC LACTB
SAA4 SEC31A PTMA SEC63 LMAN1 RNF146 FBLN1 WDR55 CHDH SORBS2 FDXR BRD8 LDLRAP1 SRPK1 ARRB1 NFS1 SERINC1 PDE4A ALKBH5 KIF2A PLBD2 CAD MEIS3 RBPMS2 CFAP69
PRR15 CSPG4 ELP1 FHIP1B JMY ARMCX2 C6H19orf33 G3BP1 OTUD4 BAG1 PDZD8 CAP2 ALG11 ABCB1 ARHGAP17 VAMP5 RANBP1 ABCE1 ARF6 VEZF1 MGMT SEPTIN6 CDC42EP3 GPRASP3 VPS41
PAFAH1B2 PPP4R1 CCDC88A ENOX2 OSTF1 DNAJC7 CA5B EXOSC7 RFC4 KIAA1143 DPP8 ECM1 GALT ACTR1B UFD1 HEXB CMYA5 PRKAB1 NCBP3 MBNL1 POLE3 BTBD1 NOP58 P3H3 MBNL2
METTL13 SRGN PTER STAMBPL1 RBM38 RBP4 GABARAPL1 RAB7A SUGP2 FKBP5 SIRT1 PTPRCAP NMRAL1 RANGAP1 CHN1 HSDL1 MRPL51 TMED1 ECE1 PON1 SERPINA5 CARD19 HDGF UBAP2L ARMH3
PLXDC1 EEF1D ERH SIN3B GNG2 PRPF3 GMDS ALDH1B1 SAMD4A KIF3A CISD3 SH3GL2 PIP5K1C SYT7 PTPMT1 CDK5RAP3 SLC25A1 BCL2L13 C1orf198 ILRUN GGA2 EFL1 DIAPH1 SNX14 CRTAP
NFIB CCHCR1 ZNF143 SMARCD1 PHC2 ICA1 PPIL2 TSLIG3C TDP2 GPAT4 UBA7 TMED4 ATP2B3 VPS72 CPNE3 HDAC4 CD200 ELOC MICAL2 MARK3 CIAO3 PRPSAP2 MCC KIF20B RALB
CLIC4 MT-2B MTARC1 JPH1 STIM2 PTBP1 ENSA MCRIP2 CTDP1 DOK2 SENP8 CLIP2 GLRX5 PSMA2 SARS1 UFM1 SNX16 HRH4 PRKRA UBXN4 GPX7 KCNJ3 SCIN CITED1 SMTN
EVL A0A5G2R9S5_PIG NDUFA6 ATXN10 SCO2 LOC100623441 SNRNP70 STX6 NUP133 PPP1R14C WDR41 LOC100739087 ABCF1 LOC100519675 FBXL4 TMED3 SEPTIN11 CNOT2 A0A287AW63_PIG APLF CNTF ASPH DNPH1 SELENOM KLKB1
PEAR1 TAMM41 SLC25A46 MRM3 FSD1L TUBB1 C7orf25 ANKRD17 SFSWAP TMUB2 FAM111B EXOC6 CCDC51 ELOA LSM3 EMC3 LOC100736566 RAP1GAP2 MTFR1L RETREG1 ARL6IP1 OXSM PTGR2 SNAPIN STAT5B
DDO WDR5 TSG101 ATP1B2 TRPV2 SAP18 CFH SYN2 ACTR3B CKAP5 ADIRF FASTKD2 CAPN1 MTX1 RPL13 TARBP1 I3LSZ9_PIG AP1M1 KIAA0754 C2CD5 FAM53C HS1BP3 GGH RHBDF1 SRC
ABR HCLS1 PSMD1 ADPGK TNNT1 MTHFD2 UBR5 BRIX1 BABAM1 PRRC2A CPSF4 ZFR DBN1 RSBN1 CHMP5 TRA2A PRKCA F12 MRPS5 MARCKS LPXN CD58 TDRKH PLA2G6 COX18
TSPAN14 ZNF512 NDUFA11 RBKS GK APOF-2 KNG1 PTPRD TMX3 COPS7A DNMBP BCCIP MRPL4 INMT DBT ELAVL1 STX16-NPEPL1 MAGED1 CYLD HERC4 HINT3 DST FAR1 APOA2 DOCK1
YARS1 KATNAL1 MTOR RCC1L NOP53 AHCTF1 PTGES2 CBL MRPS25 CDH11 COMMD10 OLFML1 CHD4 HEXIM1 GPX8 PRPSAP1 EPS15L1 NME1 PARP14 NUDCD2 ARHGEF15 C6orf136 PSMF1 COMMD8 ZC3H11A
QSOX1 ERAL1 FAM234A IMPA1 EXOSC6 PPFIBP2 ITPK1 VCAM1 BLTP3A FBXW8 TBCK CMPK2 HECW1 EFHD1 WTAP RAB17 ZFAND1 CTSB UNG DGKA LOC100521877 SMARCD2 ZFTRAF1 BRD4 VMA21
NUDT14 WDR18 ZFP36L2 ORMDL3 SMARCC1 TRIM21 TTYH3 PFKFB2 MOGS POLL YKT6 RPAP2 FADD IGFBP4 COBLL1 SNX1 CCM2 FOXO3 TFG RRM1 PUF60 SMARCA4 FBP1 RAMAC SMARCD3
ROBO4 PRRC1 MAPK14 MAZ GUK1 ARAP3 C11orf54 STMN2 TCEA3 VPS37C CIAPIN1 MAP7D1 PCDH1 PKN2 RPL23 RNASEH2B CYP2B6B OGT RAD50 CCDC12 FAM114A2 ARHGAP26 LOC102159861 TOMM7 DCTN1
MYL12A HNRNPL NGLY1 PCBP3 MAP1LC3B PMS1 PI4KB MAP2K6 PCYT1A CERS4 PPIP5K1 CLUH CYFIP2 F1SA35_PIG SNTB1 MTERF3 RTF1 ZFYVE16 EIF1B NID1 TNXB EP300 CDC42BPB R3HDM2 ASB18
SKAP2 RPS27 OXA1L SLMAP ARHGAP1 IQGAP2 HNRNPR CREG1 GPAT3 BAK1 UGGT1 TCF4 EHMT2 PPOX NUDT21 MAGT1 APOBEC3B ACCS BLMH CFI SRM DGKZ KDR MANBA SYNPO2L
ADGRL4 IRGQ PAPLN CSTF3 COG1 CABIN1 HSPA12B LBP MTHFR DAB2IP PPP1R13L RABIF NDE1 NAXD POR LOC110255360 PFAS VPS37B GNA11 CAMK2A APOC2 ATP1B4 CBX8 RANBP10 INTS3
RPS6KA5 QTMAN I3LKY7_PIG PRKCSH CC2D1B CSRP2 ARL3 ESAM LAS1L VPS26A PSMA3 SRSF10 CLCN3 VAMP4 COPA SHARPIN ZFX LOC106506400 ZC3HC1 SAMD4B PPWD1 YIF1A ACACB STYXL2 FBXO4
FLAD1 TRAPPC2B FOLR2 F1SF13_PIG KLHL41 HAUS8 ACTN1 DOCK11 ATP6V1B2 CNN3 PLSCR4 NDUFB1 MTSS1 EIF5 RIN2 SH3BP5L WASHC3 SPINDOC MPC2 BUD13 SFRP1 SLA-DMA ERGIC3 BICD1 DYNC1LI1
PRMT5 THBD NHSL2 NFATC2 RPRD1A DENND4B PNPLA2 ITGA2B EPB41L3 UXS1 TTC7B NUDT15 POU2F1 UBE3A JAK1 LOC100524239 BAG6 ELP4 ATP6V0A1 ARF5 GOLGA1 RAB13 SLC7A10 PREP GORASP2
TJP2 GRK2 MTARC2 PTPN11 ZFYVE21 HDDC3 MAPKAPK2 EPN3 FBN2 BCKDK NAT10 ICOSLG EIF4H SOD3 LRRC57 CCS RETSAT DSC2 SHPK ACVR1 DHX57 GNG10 DOCK9 SGCG GUCY1A1
ARHGAP21 MRPL32 SEC61G COA7 MBD2 ESF1 PCDH12 NBAS PPP1R1A ACO1 NEURL2 FASTKD4 COG3 RANGRF GALNS CD248 CTSV GAK CDKN1B TOMM22 GPALPP1 MKNK2 ATG9A ACAD11 ABHD14A
ATP7A RSAD2 ACAP2 HHATL CCNT1 ROCK2 CHMP4B SPRYD4 P4HA2 LGMN CFP KPNA5 ASPN SPATS2L ATP1B1 MRPL43 LMBRD1 PCM1 MRPS2 LOC100514912 NSF LRRC34 RAB33B IL6ST ZC3H6
DNASE2 FGFR1OP2 PDCL AZGP1 IPO5 MTRF1L AP1G1 ME2 AKAP8L DNAJC15 PLEKHO1 HPGD AGK RCBTB2 PARVA TUBG2 SAP30BP EIF3E TLN2 LOC110259265 HNRNPF FAXC TDRD9 PTRH1 CSNK2A2
TMEM177 IKBKG CLNS1A CDC34 LOC100513346 PI4KA AP4E1 MRC2 ATP2C1 PML AFG2B KDM3B COX19 TRAPPC11 TRAF6 PDCD5 CCDC50 FURIN TM9SF4 FUBP3 PLCB4 CCL16 CDH13 I3L9K8_PIG GLYR1
MLEC I3LFU3_PIG SIRT6 SNAP91 DIABLO UAP1 PNPLA6 SNRNP40 ROCK1 TMED9 PRCC APOC3 NOCT PES1 DDOST DHX8 PRKAA2 ACYP1 SPARCL1 VTA1 AGT IL33 CARS2 SLC39A14 LEMD3
KCTD9 ICAM1 TRMT5 STK38L SAV1 STUM RPL7L1 OXSR1 FKBP1B MACROH2A1 POLD2 MRPS15 NUDT2 THBS1 GMFG PACSIN3 P2RX7 NENF EIF3D MICAL3 SHFL DNAJA2 PTCD2 DPF3 PPCS
TMCO1 SCYL1 DNAJA3 INF2 STC2 RALBP1 G6PD LOC102162880 STK10 TIMCC RWDD1 GOLGA3 CSNK1A1 FASTKD3 PRTN3 MACF1 ABLIM3 GMPR2 CNTLN SH3KBP1 MRPS30 DUSP19 HRC MST1 MICOS10
HDGFL3 BBLN UBE2L6 TCAIM TMX2 RABGAP1 LARP4 DUSP28 LOC100625207 ACSS2 YWHAQ RFK CLIC2 POMGNT1 JMJD6 INTS4 TBC1D22B DCAF6 FER LOC100522887 PREPL U2AF1L4 EGFR ACBD5 DDX24
FHL3 TRIM55 LOC110255326 UNK F1RW79_PIG DCP1A RELCH S100A11 ARL6 EML3 RPS6 NEDD4L CTPS2 PLEKHA5 RAD21 RPS15 SPCS2 LYN BABAM2 POLR2E TRAF2 CENPT SMOC1 ALOX5AP DMXL1
SDHC EIF4EBP1 HNRNPLL CCDC97 CSTF1 CPNE5 RASA1 NFATC1 RIN3 ANKRD40 HBE1 KYAT1 ATXN2L NHERF2 GNPDA2 VPS51 XAB2 SERF2 SDF4 FBXL20 GNAI1 ENSSSCP00000017960 GULP1 F11R ENOSF1
GNA14 RAB6A NOP10 PCIF1 PAXIP1 NECAP1 AKT1S1 CXorf38 DR1 C8G PBLD NARS2 TCAP CDC40 ITGA5 ARID4A AFG2A RNF114 SKIC3 LOC100523244 COG8 TADA3 DENND10 SLC9A1 ARMC8
CHP1 MRPL18 EIF2S3 JAG1 TXNL1 EMC1 ITGA9 SQOR THYN1 MTG1 COL15A1 TRMT10C TIPE3 FMR1 DDX50 PDGFRB CEP131 I3L7W9_PIG NUP98 NEK1 DUT RNASEH2C CEP43 DLC1 NGFR
TFRC PITPNM1 ZNF428 LPCAT2 MAN2B1 OTOG HIRIP3 RAB1A CDK13 SCO1 CD44 ASPA NUDT19 GALK2 SUPT4H1 SSPN DIS3 FAM120C ARB2A DHFR AHNAK2 LOC100514282 ZGPAT USP24 DEGS1
GSS UBE4A LZTS1 WWTR1 DCAF8 LMAN2 ZBTB11 STRBP LIG4 PLPP6 SUPT6H FAAH BANF1 STX17 CSTF2T FN1 CD38 MMGT1 TTC4 TCEA1 C12orf10 HOMER3 ITM2B TNPO1 SURF4
ACP6 MBLAC2 LRIF1 KLHDC4 PLIN1 TMEM258 PSEN1 DIAPH2 MADD SNX12 GPLD1 RHOB SLC12A7 ATP1B3 SPNS1 CLASP1 MANBAL GALNT5 LOC100624650 IGF1 GABARAPL2 PXK RGCC G3BP2 CCDC186
PADI2 RPS25 EBP TESC ARHGAP29 VPS18 SLC2A4 U2SURP ZFPL1 ADGRA2 EGFLAM SLC25A15 ND1 PGLYRP2 PEX14 KLHDC3 GOLGB1 DNAH12 ZMIZ1 ESYT2 ABRACL TRIM33 INPP1 SEPTIN7 CEPT1
MED17 MYADM NFKBIE UBR1 PPFIBP1 ANAPC5 C9orf78 TIMM21 PALLD FECH LOC102166306 BCLAF1 SHOC2 MYO1D DACH1 ETV6 SOS1 CROT ACSBG2 RAB11FIP2 GNAI3 PAPOLA GSDMD NCK1 HYI
BAD JPT2 UMPS ESRRA TMEM100 CCK RAB4A CAPZB DHX36 RHOA BCL2L1 ADCY6 SCYL3 CCDC6 HSD17B11 NDUFAF5 RPL22 SUPT5H LOC100737821 VCPIP1 XPNPEP2 BASP1 EGLN1 RCN1 GORASP1
WAC METTL9 CNOT10 MTREX ARHGEF1 FADS3 TELO2 WDR59 LOC100624648 DVL1 CNRIP1 NRF1 SYNC CARNMT1 FGL2 THEMIS2 POLR1E RTF2 CRP FTSJ3 RILP ADPRH CSK BRCC3 RALGAPB
TP53I11 CCPG1 P3H1 NDUFAF4 KBTBD11 DSN1 EIF4G1 TNIP2 EFNA5 ABCD3 PDCD2L CTSW UBQLN1 HACD1 PLCL2 NMT1 LXN TMED2 LATS1 ADO LUZP1 SORD ANXA8 NPL SYNJ2BP
BCAM TBCA CD93 GPKOW METAP1 TAOK3 PPT1 PRMT9 LAMA2 NCOA7 CETN2 BICD2 SZRD1 WIPI2 PSMD12 BAZ1B PIP4K2C MAP1S SAMHD1 BORCS6 SNX27 GRN GNB1L NIBAN2 CES1
GLIPR2 YARS2 RBM15 CIRSR ITFG2 VPS28 BCL9L SYNRG MAPRE1 ERMP1 FAM151B NAP1L4 NOP56 DDX23 NEK7 CUL3 AP3B1 GCLM PODXL DUSP3 GCN1 POGLUT2 RP2 ZC3H7A CWC27
HGFAC TM2D2 TTC9C FBXO22 LEO1 FLT1 HOMER2 TERF1 SULT1A3 C16orf70 SRF PTPN12 CDKN2C PRRC2B NUP205 DTX3L RBM17 GNL1 PATL1 CRKL MUL1 SARM1 SNCA GIMAP4 NGDN
CD34 MCAM RYBP VPS35 PLOD1 DYNLL2 LOC100512873 OGFRL1 C12H17orf75 MTO1 LOC100621521 FOXK1 EPB41L1 LOC102161654 NUDT1 PDLIM4 LPGAT1 UBE3B EIF2AK2 TIE1 POLR2B CUL7 MTCH1 CLPB JAK2
ACOT7 BAG2 FAM3C DDX39A POFUT1 DICER1 RABEPK DENR NFU1 S100A6 SAT2 NUP54 GTF3C4 NEDD1 CDK9 DNAJA4 PDE2A GRB10 MRPS24 TUBGCP6 CSDE1 MAPK1 DAPK2 OBSL1 STARD3
UNC45A FBLL1 ZPR1 EIF4A2 CSE1L SYT1 MRPS27 CNTN1 ROBO1 ITPKC BCAS3 CFD NUDT16 TGS1 ANAPC7 SGPL1 PHF8 ENTPD5 TOP3B PRPF6 CCDC122 MYL9 NTPCR MYO1C RPL37
ZC3H8 MIMS2 ALPK2 NCCRP1 NEFL FAS ARMCX3 CCDC141 SEC23IP TARDBP LLPH HTT RPL17-C18orf32 RPS18 GTF2E2 TSLIG3A PSMG3 PNP FRY CUEDC2 R3HCC1L PDK2 SRSF1 COASY NOC2L
LOC100624559 SMARCA2 ADGRL2 CPT1A PEAK1 EHD4 SEC61A1 NT5C GBP2 PPIG PPIE MORC2 MAP3K5 NHSL1 I3LBH4_PIG LOC100621287 SLIRP PSPH SPIN3 TCEAL4 ACSS3 I3LLG5_PIG STIM1 PTPN23 TAGLN3
ATG7 ALOX15B NEO1 TSLIG3B ARF1 UBE2K MESD PSMD6 COPS2 GTF2I LOC100153925 PPIH FUT8 USP11 MIB1 PPP1R2 WIPI1 ITGAM HERC1 KALRN ALDH16A1 UQCC2 TOX4 EXOC6B EIF4E2
PLS3 BTF3 MRPS33 BMP2K RTCA MOB4 TTLL12 MYL1 S100A10 ADAR ALDH2 UBXN6 CNGB1 FBXO21 PPP5C DNAJC9 PRPH ARHGEF10L FAF1 LSM14A ATP2B2 NRIP2 CLEC14A USP46 KANK1
TRIP10 ACTR10 SLC35D2 CCNH ALG5 ALG2 CHTOP ZDHHC5 PPP1R8 ACSM3 ESS2 ABHD12 DOCK10 BTBD2 COX6A1 VWA1 SAR1A HMOX2 ECD HDAC8 BNIP3L RABEP1 MMP2 FKBP14 SFXN4
SPRYD7 RARRES2 CCDC86 ORAI1 SNUPN CAPZA2 A0A480RQR3_PIG RNMT NME6 LOC100737265 PDPK1 CFAP36 GDE1 IKBIP PDCL3 PKIA PHACTR4 SCCPDH MYEF2 MOB1B STK3 GOLGA4 TARS2 AKR7A2 CPPED1
PUS7 CASZ1 ACAT2 OBP TMEM242 FGFR1 TFB1M ACIN1 ETFRF1 SESN1 CST3 ARID2 MVP NAV1 FARS2 EOGT TCAF1 ALDH18A1 REL NEK9 ITGA6 NAPG TMEM214 LTF TEFM
DYNLT3 MAT2B POFUT4 DIP2C EFTUD2 LOC100622780 ANGPTL2 GPC6 VPS52 SEPTIN4 MDC1 MARK1 RING1 CNTN4 HUWE1 GGCX CIZ1 ARL6IP5 MPI PLIN2 RPL30 CXADR MDGA2 SQLE CDC23
METTL22 LTBP1 GIT2 ACP1 NAGA LRBA LOC100520543 USP30 NDUFAF2 SETD3 SHROOM1 ABL1 COPG2 STRIP2 CTBP2 DDHD2 IRF2 BGN MRPL52 RIDA RNF5 RAPGEF2 SERPINB10 PI4K2A MOSPD2
ZNF691 PBX1 ZFYVE26 CRYM PLEKHA7 EML1 ANKMY2 RPS21 ARPC5 INPP5F PGAM5 VAMP8 NTAQ1 GPC4 FLOT1 BLOC1S5 PTPN18 MRPS22 RUFY1 DNAJB5 OMA1 PCNP APEX1 MCMBP UBTD2
AFTPH LOC110257935 RPS2 RIPK2 CAMKK1 TRAPPC6B THSD7A METRNL THOC3 STOM ARHGAP27 BNIP3 TCF25 MIEN1 SELENOI RPL26 DDX56 NHLRC2 CASP1 NCOA2 PLK4 GAPVD1 DHPS DUSP23 SRSF7
UBXN2B LEMD2 DNAJB2 GTF2F2 RPUSD3 PRPF8 GOLGA2 COPG1 YAP1 PHYH CYBRD1 SBSN USE1 MSRB3 PYCARD NOTCH3 SRPRA WWP2 CTH ANKS1A IRAK4 SF3B2 BRAF A0A5G2QSM7_PIG STAB1
SNRPG CHCHD1 CADM4 AMDHD2 CDKN2AIP ADD2 ITGB1BP2 MARS1 ZC3H14 PLEKHM2 AIMP2 LRCH4 TPBG TNS3 WARS2 RNF7 KIAA1328 CNP CAPG POPDC1 ISG15 LRSAM1 CORO1B RXRB SCRN2
PHLDB1 TDRD3 OSGEP JAM2 METAP1D FMNL3 UGP2 IST1 SH3RF3 TCERG1 PGM2 EI24 WDR33 RBM27 MYZAP PLCD3 AZU1 PUS1 RAB40B SHD SMAD2 RAB10 DNAJB11 ROMO1 DENND4C
RHOC NUCB2 STX18 MED31 PRPF39 RGMA NT5E TMEM35A SSR1 HPCA ARID4B UVRAG TEAD4 USF2 CDC42SE2 ANKRD44 TCN1 ECI2 COPS8 PHRF1 EMILIN3 CLASP2 NUBPL DOHH AKTIP
FDPS KIF1C SMPDL3B FAM185A SMYD4 SRP9 PHKG2 TOP2B LRPAP1 NELFCD MRPL48 MCM2 SNRNP200 THBS3 EXOC4 COX1 NRAS GHDC CEP68 PLCB3 PPIB MED21 PCTPA HMOX1 TP53BP1
PPFIA3 ADAM9 MIDEAS AP4B1 APMAP ERP29 COQ10A NRBP1 UBQLN4 LCAT TOP1 TARS1 MPDZ CORO2B ZFP14 DTNA AJUBA XRCC5 POLR1C TSLIG1 COG7 ATG2B POLR2G VAMP3 TRA2B
DUSP12 RPS23 MATN2 CUTA ARHGAP12 COMMD4 DNAAF10 UBE2G2 DHRS3 BLOC1S4 STAT3 TMEM143 ERLIN2 MAP1LC3A PTPN2 PIH1D1 RAP2C NUP35 SMARCB1 PPP2R5C SET RAB39A PLCG2 EXOSC8 HAT1
USP3 SPP1 PLA2G7 HDAC1 DNAJA1 RBIS NOS3 NUP43 ELAVL2 DCBLD1 PSPC1 SMIM26 GNA13 LOC100517166 RBBP5 MASP1 F8 DPF2 ABCC3 TKFC MFSD1 STAU1 PELO FAM168A ADSS2
KIF5C COPZ1 RPRD1B EIF4A1 MXRA8 CRYL1 GLS OAT MTR TMEM141 RNF123 PRSS55 PGS1 AHR CTSS ZBTB40 MAD1L1 GATC PDE4D HEBP1 LRRC7 MNAT1 ERI3 RPS11 UBE2A
UQCC3 RFX5 ATP13A1 CAPN5 TLK1 DFFA CCDC80 PLPP7 PHGDH LAMP1 LARS1 DENND1A TRMT1 RAB9A MTA2 LRRC8A RPS6KA4 ELMOD2 REM1 GTPBP1 KIFBP CUX1 JCAD SNRPA SERPINB9
ACOX3 SNX9 PALMD NR3C1 VLDLR SNAP47 STOML2 DLG4 TRIO CHMP2A CAMK1 FABP7 POLR1B AGPAT4 ANK1 ABRAXAS2 RIOK3 ATP11B LYRM1 LDHC KIRREL1 RBM26 IGF2BP2 ITGA3 VARS1
ATL1 NCF2 NUP85 LYPLA2 CDK16 OLR1 SPCS3 COQ10B BROX ABCA6 MALT1 TPP2 GSTM3 VPS39 NDUFAF1 HSF1 JAM3 USP5 ARVCF ERO1B COL18A1 AP2S1 SUOX SLC9A9 RASSF8
NFKB1 PISD EPS15 C16orf91 ESYT1 SNX32 RGMB CRISP3 MCM3 GLB1 TBL1XR1 ANKHD1 NUP62 UBE2J2 MED9 PTPN9 VIPAS39 BCAR1 SEPTIN10 SH3PXD2B USP48 UTRN TPPP3 NUP155 MCL1
MRPS14 I3LQ36_PIG CHGA RBM10 VTI1A UQCR10 HIP1R ABLIM1 USP15 RPN2 NIP7 NABP2 TTL AGTRAP RAB3GAP1 RASGRP2 LRRC20 COPB1 UBE2V1 CHCHD4 FXN BAIAP2L1 GAA CASP8 REEP1
EXOG SAR1B LRRC40 RBMS2 RAB22A TYW5 GOLPH3L FMNL2 CNN1 MAPKAPK3 SYAP1 OGN MTSS2 ACSL4 USP14 ALS2 HDDC2 APIP TRAPPC2L SARS2 CROCC NT5C3A PGLYRP1 CD36 BIRC6
HAUS7 DNAJC13 PLEKHA1 STARD10 HTATSF1 SS18 WASF2 NME3 MACROD1 CTRC PDP1 CA14 AGPS ANP32E SNW1 MYH15 NAF1 EML4 C14H12orf43 RTRAF GPC1 SLC6A2 NSL1 RENBP CD47
HECTD4 GLB1L SART3 LY6G5B DNAAF6 RFESD HNRNPA0 CDKAL1 MYO1E OSBPL11 DYNLRB1 TRAPPC4 TAB2 SEC23A CEP170 CDH2 LTBP2 IPO13 GNLY SPPL2A NAMPT TRAFD1 EFEMP1 PSMC6 DMPK
FBL PPP2R5B SNX30 MRPL39 MRPL15 AFAP1L1 LOC102163533 PQBP1 IGSF3 PDE6C GNL3 AUP1 PERM1 METTL15 RRP15 CYTH2 MRTFB DNASE1L1 TP53BP2 CSTB ACSL5 PUM3 AGO2 PCDHGB1 HNRNPH3
CCDC8 SAP130 ARFIP1 SNAP29 METTL3 JPH3 MTHFD2L ATP6V1A ATP9A COPE TMED10 BLVRA PKIG CAV2 YIPF3 DAD1 WDR77 TACC2 PIK3CA MMRN2 CTIF MIPEP CDH1 EMC8 EFNB2
PALM2AKAP2 HIGD1A FERMT3 CPSF7 GJA5 CZIB LETM2 SAE1 NOVA2 XPO1 RIPK1 SLX9 MAP4K4 PTRH2 VSNL1 UTP20 TENM2 ARMC10 STAMBP RNH1 FRYL SLC25A24 DCAF1 PDLIM2 CADM3
VPS26B NPLOC4 PRRX1 FYN GSK3B MECP2 LRIG1 SMAD4 PAF1 ARHGAP6 UBL7 RABGAP1L VEGFB CSAD AP3D1 MCM5 DNAJB4 RANBP3 ADK SCFD1 ANAPC1 SMC3 RER1 TBCD KIF5B
LOC100515788 CAB39L TRAK2 TMF1 CLDN5 EP400 OAS2 DPH1 PEF1 PSMD14 GPRASP2 CMTR1 GLUL MTPAP YBX2 WDR81 PTPRG TBC1D10B PSMA8 UGDH GOSR1 PTMS ARID1B FYCO1 NOSIP
KIAA1671 CC2D1A GFER ERC1 LYPLAL1 RAB2B CAMKK2 IPO4 MGRN1 PPP1R12C EYA3 TMEM126B UBTF LOC100152536 MIF PPID PCF11 RPS28 GPATCH11 ERGIC1 SLC27A4 CACUL1 EXOSC9 SAAL1 PTEN
HDAC10 SUPV3L1 CHD7 RAPH1 TRIP12 NSUN4 COG2 NAA30 FEN1 TOMM70 TRIR SNRPD2 NDUFAF6 NASP NAA38 TIGAR F13A1 VPS4B TAX1BP3 NFIA MPZL1 POLR2K SCARB2 WDR4 MOCS1
SEL1L RPN1 TMBIM6 TBC1D10A MCF2L HYOU1 PPM1G OPLAH FHOD3 ARHGAP10 MYOM3 DHX16 MGLL SYT10 PGRMC1 TUBB2B DDAH1 DNTTIP1 PLCXD3 A0A286ZNZ8_PIG MOCS3 EIF4ENIF1 TATDN3 AP1S1 CPB2
AKAP12 SERPINA6 LAMA2-2 LOC100127131 RPL38 PAPSS2 SLC27A1 PDE12 XRN2 PTAR1 PLXNA3 AKT3 KRT27 LAMTOR4 RPS6KA1 PDK3 ALDH1A2 WNK1 PHKB GRPEL1 PTK7 PLEK ZNF703 RWDD4 UBE2F
ZNF638 CRYZ SELENOK CRELD1 SETD9 HDAC3 FXR1 NLE1 SEC13 PCBP4 GLTP ARPIN STX12 HNRNPC CREBRF ZMAT2 YPEL5 UROS POLB STAG2 RBM42 MBD3 FITM2 SLC8A1 SLC4A1
SLC2A3 EIF4G3 HSPB6 MRPL45

Genes annotated directly: confidence 5, Cardiac proteome (15):
- ACO2 (aconitase 2)
- ACTC1 (actin alpha cardiac muscle 1)
- ALB (albumin)
- ATP5F1A (ATP synthase F1 subunit alpha)
- ATP5F1B (ATP synthase F1 subunit beta)
- CKM (creatine kinase, M-type)
- ENO3 (enolase 3)
- HBB (hemoglobin, beta)
- LOC100737768 (hemoglobin subunit alpha-like)
- MYBPC3 (myosin binding protein C3)
- MYH7 (myosin heavy chain 7)
- MYL4 (myosin light chain 4)
- PKM (pyruvate kinase M1/2)
- TF-2
- TPM1 (tropomyosin 1)

Genes annotated directly: confidence 2, Cardiac proteome (349):
CALU CALM3 GDI1 UBA1 LAMB2 SMARCA5 IDH1 C3 IQGAP1 ALDH4A1 MAP4 LOC100524873 NDUFS6 MRM1 SMPX EPB41L2 SYNM FAM162A OPA1 FNBP1L SLC25A11 AKR1A1 TAGLN2 DPYSL3 LOC100522130
DDX39B RPS19 NDUFS2 PCCB SLC25A12 MYH1 GSTZ1 SPTB NDUFA12 SUCLG1 GNAI2 APOA4 ANK3 SERPINC1 GLO1 YWHAB CRAT AASS FBLN5 CCT4 FSCN1 PLIN4 ETFDH RPL3 RPL4
TGFBI ALDH5A1 MYL2 BCS1L ATP6V1E2 ACOT9 GDI2 FERMT2 RYR2 ACADM ATP5IF1 PFKM SERPINA1 NDUFA2 ACADS CCT7 KTN1 HSPE1 HMGB1 FGD4 COL6A1 TIMM44 AKR1B1 ILK HMGCL
ACTN2 DSP KPNB1 MLIP THNSL1 COXFA4 ATP8 ATP5F1E LOC106504547 ENO1 COL14A1 FBN1 CASQ2 PRKACA IVD TMSB4X RTN4 BDH1 ACSS1 TUBA1A SPR DHRS4 SERPINB2 FABP5 TUBB
A0A286ZUD7_PIG EIF5A NDUFB3 PSMB1 C11orf1 A0A287BQU9_PIG LTA4H COQ9 APOOL PDCD6IP GLUD1 AK3 PRORP RAN ALDH7A1 NPPA RPL7 CSRP1 PRKAR2A COMT NDUFS5 RPS8 CLTC PHB2 NDUFB10
H1-3 PSMA1 ATP5F1D NUTF2 ACSL1 QDPR HIBADH UBE2N CPT2 LMNB1 ACOT13 PZP GNB2 CANX PAM TST F1STC2_PIG ACY1 BLVRB SERPINH1 ACOT6 ITIH2 RPS7 PABPC4 LIMCH1
CCT6A PARK7 C4A CALD1 NUMA1 MAOB NCEH1 PFKL SERBP1 ACTN4 CYB5R3 CKAP4 RPS16 LDHA SOD1 NDUFA8 NIPSNAP3A NDUFB6 FGB ITIH3 ALDH3A2 YWHAG A0A287ATV8_PIG TCP1 GYG1
ST13 CPT1B ATP5ME NDUFB5 KLF13 RPLP2 H3-3A LOC100737113 LONP1 PGM5 TAGLN PDIA6 GYS1 SELENBP1 HNRNPM ANXA11 NCL HSP90AA1 RPL18 LOC100621389 F2 PCBP1 PCMT1 NDUFV2 ESD
FGG YWHAH CAVIN2 OXCT1 RPS27A NDUFAB1 PSME1 TKT COX7A1 ITIH1 SERPINA3-2 NDUFA13 REEP5 DBI TGM2 FHL1 PYGL NES LGALS1 NEXN CACYBP KGD4 RPS3A ALDH6A1 NDRG2
RPS4X FGA HNRNPA1 NDUFB8 PDLIM5 PPIF SOD2 HNRNPK CFB BMP10 PDIA4 RPL15 PFN1 VCAN ACSF2 COX6A2 POSTN MICOS13 EIF3A GSTK1 HRG ALDH9A1 ISOC2 VAPB ITIH4
ANXA1 CCT3 PDHX LAP3 CCT2 COQ8A EEF1G GPT NDUFA5 HNRNPA3 IARS2 HNRNPA2B1 ITGB1 TXN ADH5 CKB DSTN SLC25A13 RPS9 TPM2 COX7C CALR NACA RPS13 CHCHD3
ELOB EHD2 DCN HSPA4 CAT LOC102165761 CCT8 GPD1L PRDX1 PLG PRKAR1A LUM NIT2 RPL8 RACK1 DDX17 COL6A2 CA1 NPEPPS ABHD11 HIBCH CCT5 H2AX A0A5G2QBT0_PIG NDUFB9
PHB1 AK1 CTNNA1 NDUFA10 RPL6 UQCRQ AK2 ATM STIP1 NDUFV3 COQ6 PRELP OBSCN TPM4 AHCY CA2 CFL2 RPL10A PDLIM1 NME2 NPM1 LRPPRC NDUFB4 SMYD1 ILF3
DMD NDUFB11 CAV1 LAMC1 FKBP1A CAP1 HSDL2 ACTA1 RTCB MAP1B RPL5 ME3 EZR EPRS1 NDUFS7 SNRPD3 ADHFE1 DECR1 HSD17B10 NONO HINT1 PPP2R1A TNNI1 APOH

Genes annotated directly: confidence 3, Cardiac proteome (102):
A1BG, A2M, ACADL, ACADSB, ACADVL, ACAT1, ACTG1, AGL, AHNAK, AHSG, AIFM1, ALDOC, ANXA2, ANXA5, ANXA6, ATP1A1, ATP2A1, ATP5MG, ATP5PB, CAMK2D, CAST, CKMT2, COL6A3, COX2, COX4I1,
COX5A, COX5B, COX6B1, CP, CRYAB, CSRP3, CYC1, DLAT, DLD, DLST, DPYSL2, ECHS1, EEF1A1, EEF2, ETFA, ETFB, FH, FLNC, GAPDH, GATD3, GC, HADHB, HK1, HP, HPX,
HSP90AB1, HSP90B1, HSPA5, HSPA9, IDH3A, IDH3B, IDH3G, IMMT, LDHB, LDHB-2, LMNA, LOC106504545, MDH1, MSN, MYH11, MYL3, MYOM1, NDUFA9, NDUFS3, NDUFV1, NEBL, NNT, ORM1, PDIA3, PEBP1,
PGAM1, PGAM2, PGM1, PPIA, PRDX2, PRDX3, PRDX6, PYGB, PYGM, SDHA, SDHB, SLC25A3, SRL, SUCLA2, SUCLG2, TLN1, TNNC1, TNNI3, TUBA4A, TUFM, UQCRC2, UQCRFS1, VCP, VDAC1, VDAC2,
VDAC3, YWHAZ

Genes annotated directly: confidence 4, Cardiac proteome (28):
- ATP5PO (ATP synthase peripheral stalk subunit OSCP)
- HSPD1 (heat shock protein family D (Hsp60) member 1)
- NDUFS1 (NADH:ubiquinone oxidoreductase core subunit S1)
- VIM (vimentin)
- DES (desmin)
- MYOM2 (myomesin 2)
- IDH2 (isocitrate dehydrogenase (NADP(+)) 2)
- PGK1 (phosphoglycerate kinase 1)
- PDHB (pyruvate dehydrogenase E1 subunit beta)
- OGDH (oxoglutarate dehydrogenase)
- MDH2 (malate dehydrogenase 2)
- SPTAN1 (spectrin alpha, non-erythrocytic 1)
- CYCS (cytochrome c, somatic)
- GOT1 (glutamic-oxaloacetic transaminase 1)
- UQCRC1 (ubiquinol-cytochrome c reductase core protein 1)
- GPI (glucose-6-phosphate isomerase)
- LDB3 (LIM domain binding 3)
- APOA1 (apolipoprotein A1)
- HSPA8 (heat shock protein family A (Hsp70) member 8)
- GOT2 (glutamic-oxaloacetic transaminase 2)
- VCL (vinculin)
- SLC25A4 (solute carrier family 25 member 4)
- TPI1 (triosephosphate isomerase 1)
- ACAA2 (acetyl-CoA acyltransferase 2)
- TNNT2 (troponin T2, cardiac type)
- HADHA (hydroxyacyl-CoA dehydrogenase trifunctional multienzyme complex subunit alpha)
- HADH (hydroxyacyl-CoA dehydrogenase)
- PDHA1 (pyruvate dehydrogenase E1 subunit alpha 1)

Term: right atrium
The right atrium receives deoxygenated blood from the body through the vena cava and pumps it into the right ventricle which then sends it to the lungs.
Identifier: BTO:0001703
Parent terms: part of atrium
